Organism: Homo sapiens
Source: miEAA, NPInter precursor

microRNAs (4):
hsa-mir-150, hsa-mir-216b, hsa-mir-29c, hsa-mir-137

microRNA set: RP11-509J21.1
